Organism: Homo sapiens
Source: miEAA, NPInter mature

microRNAs (13):
hsa-miR-582-3p hsa-miR-519d-3p hsa-miR-1224-3p hsa-miR-526b-3p hsa-miR-140-3p hsa-miR-499a-3p hsa-miR-106a-3p hsa-miR-93-3p hsa-miR-488-3p hsa-miR-329-3p hsa-miR-20b-3p hsa-miR-106b-3p hsa-miR-362-5p

microRNA set: USP39
